TCF4 (transcription factor 4) (part 2 of 3)
Homo sapiens, TFLink, small- and large-scale evidence

Targets, continued:
ABRAXAS1 C20orf96 ZNF860 XYLB WDR11 EIF4G3 COLGALT1 GPS2 TMEM161A TMCC2 BRSK1 RPS6KL1 ALG10B ATXN1 ALLC DNAJC1 ATP13A1 IGLV3-25 CEMIP2 ZNF469 LENG8 GPCPD1 AFDN FUNDC2 TNFRSF1B
PCED1B DTNB TTK CHLSN SIGLEC15 GPHN DYNC1I2 SLC16A9 SLC17A9 HSD11B2 CRACDL USP31 MYO15B AP2A1 TGS1 UCK1 PCGF1 VWCE GPR39 THAP4 ZNF34 ZNF639 CALR3 EEF1AKMT3 KRTAP3-2
SIRPB1 MAPK8 UBA52 R3HCC1L FILIP1L DNAAF9 PLA2G2C MSH6 EEIG2 MYOM3 SNORC TRIP10 SIGIRR ATP5PD MLLT6 MBOAT1 EFEMP2 CXorf38 C6orf52 SRSF9 LRFN3 RINL AKR1B15 GFPT2 MAP3K21
RNPS1 CNPY3 RRAS2 PTCD3 CENPA CUZD1 SLU7 CELSR1 DTWD1 MYG1 RNF214 PRR14L YPEL5 BMP1 TIMM44 UBE2V2 GPBP1 SCRN3 ACAP1 LCMT1 CLTC PAFAH1B3 PHGR1 FMO5 OOSP4B
PPAT C1D DYRK4 HMMR PLBD2 BBS4 F8 SLC2A1 NPPA LMTK3 SLC4A4 PANO1 NMNAT1 RSL1D1 PCDHA8 TROAP PMF1 IGKV3D-11 TCF7 PEG10 CLINT1 SLC22A11 TICAM2 RAVER2 ACOT7
SYNJ1 ESYT3 CDKL5 IGLV1-47 SHROOM3 ARSL BEST3 TYW2 SFT2D1 C2orf92 ATP2A2 APAF1 SLC4A7 MOB3B DBT SLC25A24 DUS1L AARSD1 UBALD2 SELL KDM5C SSBP2 HELB ACAP3 HNRNPM
BST2 TSC22D2 SLC35A4 MSANTD4 EVC2 PPIL3 PTPN13 CENPN PYGB PRR5-ARHGAP8 AARS2 WDR7 RBM41 GOLGA2 DRAM2 DDB2 AMPD3 HES5 DENND4B TMEM243 MOV10L1 ARSB SYNRG NXNL1 PEDS1-UBE2V1
ST6GALNAC6 SLC38A12 UQCR11 GPRC5B LINC02693 SH3YL1 FDXR TMEM82 DEPP1 ITGB3BP ZGRF1 SLC35B2 MED15 NTNG2 ARPC2 BLOC1S4 MACROH2A1 WFDC3 IL17RC HDAC6 AHCTF1 ASB3 TOMM6 MTHFD1 MFAP3L
MVK NFAM1 MIA IPMK UMODL1 ADAD2 PLCL2 TRIM60 ZNF709 CARD8 DMAC2L NELFE GPRIN2 ACACB AVEN TMEM175 CENPS-CORT BMERB1 KMT2E SSH2 PJA2 IFT20 SSB NT5DC4 NAALADL2
TLE5 SLFN12 RBM23 CTDSPL2 PPP2CA SUCLA2 MLLT1 WDR87 FZD2 MRPL44 LTN1 PAOX COX7C FGFBP2 CSNK2A2 DRC9 NR1H3 ANKRD26 CDK7 POLR3A STMP1 PRP4K ST6GALNAC1 TDG EXOSC6
KCTD16 TXN SH2D3A SIDT2 TBX6 SMIM23 B4GAT1 EXD3 SLC39A11 GTPBP2 TMA16 TRPV3 YWHAZ TRA2B SMOX RARA TESPA1 CABP4 ANAPC11 LGALS13 EMID1 RELL1 GON7 TRAPPC5 SEZ6L
CCSER1 FICD FZD9 THAP8 AFF4 IGKV1D-42 FRG1 PCK1 ELL DNAJC27 OCC1 AIG1 MAP3K12 ID2 ITGB7 RNASE6 ARHGAP45 INTS5 TRMT61A PSMD9 STC2 PBX3 BTBD6 TEX19 ODAD3
ANKRD49 PBX1 NOC2L RPS12 TBC1D30 GNPDA2 CAMK2N1 ATP5ME SYPL1 FNBP1L YES1 RABL2B SLC35F2 LIN37 RUFY2 SORCS3 PPIG ENKD1 ASB13 KLHL5 IGLV3-16 PTK2B DST NADSYN1 MYMX
SOCS2 SCG2 PLPP2 HPN C1orf21 YTHDF1 WBP1L NKIRAS2 RNF138 IGHV7-81 ARL16 SMIM8 DDX28 APEH HDAC9 TM9SF2 GRK6 RPS4X NXPE3 TLCD3B PRRC2A MOB2 KIF1A ZNF431 EXOSC4
GATM CEP57 RNASET2 GNAL MISP TMEM259 TAOK1 PIP4K2C KLF15 DLX2 IP6K2 MRPS14 TCF12 CSRP1 IQCK PPFIBP1 NOP58 SCP2 IFT57 AGFG1 ESF1 APOLD1 LRRC37A3 PLPPR3 DRC10
IGKV1-12 SLC66A3 EIF4EBP2 EIF4ENIF1 MT1E DHX29 UCHL5 KARS1 RPS19BP1 MX1 ASH2L PAG1 MDP1 SLC28A1 RPL15 BOD1 TAL1 GPR160 ATOSB NOP16 STYXL1 TMEM41A HPS3 SNAI2 NAA40
SCAMP3 CD276 KCNC3 CTRC HSD17B6 COX11 UBE2D3 TLE2 CHRNE ZFAND1 HM13 VSTM1 MED21 UMOD PEX11B CYB5R3 IGLV1-51 MAPDA NFRKB KCTD2 TNXB LIPE SATB1 PNMA6F HOXD3
UBTD1 GRIN1 ACBD4 SKI JCAD AOC3 PPCDC SLC39A1 S100PBP NUP205 MED18 PUM2 PGLS ACE CAMK2B SHARPIN RAD1 TMEM125 SEC14L1 KCNK2 LARGE1 TLR4 TOMM5 RPL18 SPIN1
CDIPT SLC25A4 PID1 DKC1 NDUFS2 USP6 UBC EPRS1 APBB3 ASCC2 TMEM70 CDC26 TTC9C MYO1E OPA3 SYTL5 SLC35A3 MORF4L1 IER2 RAD23B SLA MGAT5B POLD3 CCN2 CDK11A
NANOG ID1 LIG3 REN KIF18A SLC25A19 DCPH1 NUP54 RAB27B SHISA7 ITPKA TRPM1 SLC1A5 EIF4EBP3 THOC5 DHX33 TAF15 MTG2 FAM240C VEGFA TUBB3 TTC6 STIMATE APBA1 KLHL36
ZMAT4 MEF2B IFNAR1 DNAAF11 TMPRSS3 POLE IGKJ3 SPPL2A BNIP3L METTL2B SLC7A6 CDX2 ASB16 PRSS56 PLCD3 ADAM17 DHRS11 CRTC3 ASTL TNFRSF1A GRAMD1B PDLIM4 SLC43A1 ZNF391 FOXK1
PDE12 MKKS CDC42BPB FMR1 DCAF5 NMI CEP295NL TTC1 GALM TNFRSF14 SLC7A1 DGKD EGR2 BCKDHA MAN1C1 NFATC2IP LZIC NIT2 USP54 S100A8 PIBF1 ITGAE SCOC PYGO2 PPP4R3A
MALT1 HHAT PPEF2 ZAR1L PNRC2 GTF3C4 FILIP1 PTPN11 EEF2K SLC3A2 GLUL UBE2Z ESS2 CHCT1 LILRA5 PEDS1 ELANE CNOT10 IPO5 PIGG ZCCHC7 DKK2 UTP25 RPL3 ANK1
SLC50A1 TNPO1 INO80B-WBP1 DEAF1 TAF1D PDXDC1 CEP120 GCN1 C1QA MANSC1 MYADM CNPY2 DDX19A RAB3IL1 PERP NIBAN2 ATP6AP1L TMEM217 ZBTB17 HINT1 CLHC1 GRK1 KCNQ2 UBAC1 PTGES3L
MAST3 PHC1 TMEM222 TBX4 MAP4K1 GNS PPP3CB RPGRIP1L MGAT4B PANK1 FREY1 MNS1 MRFAP1 L3HYPDH S100A13 SKIC2 VAMP3 SH3BP5L RNF44 TUFT1 ARHGAP8 ATP5F1E HIP1 ALOX5 DNASE2
CACNA1A KLHDC9 PAK6 IGKC EIPR1 CCDC174 EIF4E1B EVPL PCIF1 PAAF1 SCN4B SEZ6 PRRT4 KLHL33 SPTBN2 TANGO2 CAMK2G ICA1 FGF21 IGF2BP2 ZNF76 PSMG2 LST1 SLC25A25 CHAC1
CYP4F2 MPI LSM14B IFIT5 BCL2A1 MS4A4A RAMAC SNTB2 ZNF710 RAB33B NPC2 GRIN2C ECI1 ETV3 PRXL2B TECPR1 CDC42SE2 TRMT1L ATRIP JOSD1 KIAA0319L SGO1 ATP11C OVOL1 TRBJ2-2P
TNS3 ANO8 GPS1 CDK1 PROSER2 HAL MRPS34 ZNF318 HSPA14 RNASEH1 LARP7 ITGAL KPNA3 RNF5 ATG4D PPP1R3B FBXO4 PCDHAC2 TNK2 WASL WDR45B MKLN1 STXBP3 CRIP3 POLR2K
PLSCR1 RNF115 SPTB IGSF9B SH3RF1 SECISBP2L NPFF FBXO22 NUP88 GPRC5A EEF1AKMT4 ETFDH ARNT2 INPP5B SYT8 TTL CCS CCR8 RBPMS ARV1 MARCO FUT3 ZRANB3 URI1 NDUFA13
RAP1GAP2 NUTF2 RAB21 STX5 NEURL1 NR0B2 FTH1 GNAO1 CHRNA2 DIPK1B GPN2 TNFRSF8 SDHD RFC2 TP53TG5 CCDC59 UTP6 CEP68 EPHX3 KRT79 HCN3 MRFAP1L1 KIAA0825 TRAFD1 PSPH
CERS4 GEMIN5 NFKB1 UPK2 GORASP2 SIN3B PRKACA ERVK3-1 ZNF75D SCARB1 ZDHHC21 REEP3 GPR107 GPD1L ACTL9 ING4 SCARA5 UPP2 ZNF587 EREG NOP14 CMC1 TACR1 RUNX1T1 AP4M1
ELL3 NBAS RPP14 POLG SEC11C TTC39C ADORA2B GTSE1 EFNA1 PIM1 ITGA10 IL34 DYDC2 LCNL1 RPS8 RAD52 PAPLN QSER1 KPNA6 TRBV29-1 DOCK4 VCPIP1 AXDND1 CCT2 MAFA
NSUN5 ZNF683 DGKG YARS1 YEATS2 MPND EIF3E SELENOW POP4 AFG2A KRT8 SLC37A3 AP5B1 PPP4C SPOPL CAPN2 LRRCC1 TRAF6 UPK1B LHX8 ACTN4 POLR2B ERCC6 RPN2 RMDN3
NUDT6 NOM1 GRSF1 CHIC2 SESN1 ACTL8 SLN CLIP1 TRIM62 TRPV2 CFAP43 CTBP1 SFPQ ATG16L2 CD163L1 CDK6 OR10K1 NPM1 IGHV1-58 POLR2E SPATA4 ERBIN KMT5A F7 SELENOH
MTA3 POLR3G BTN3A2 CHRNB4 ZSCAN18 EEF1AKMT1 RPL17 CCDC120 HEMK2 TSNAX RAD51B DNAJC2 CEP78 HSD17B14 ANTKMT HLA-B KCNJ9 CAGE1 REXO1 PADI1 SPI1 PIP4K2B CLPSL2 TMEM135 SH2B3
EMC3 PTPN18 CTDP1 PLCB4 CEP290 NSMCE3 GPM6B PSMB1 CACNA1I FAM78A RCCD1 MPZL3 BSDC1 FBL USP13 KCNJ5-AS1 DTX3L LRIG2 HSP90B1 API5 B4GALT3 CAMKV ASB7 GOLGA4 CWC25
CYRIB CLTCL1 SETMAR IQGAP3 ENDOG IRF4 TBC1D24 ACER2 NAXE COMT ABCB8 TMCO2 PIK3CG MED14 MYCL TP53RK KRIT1 NT5M KNOP1 MELK GLRX MCM9 PIPOX GGH ZNF577
THADA KMT2B AKR1B1 LRCH1 RFC4 IGKV3-7 EEF1A1 IGLL5 MED19 MICB ATL3 ACBD5 MELTF TCERG1 FBXO38 DMC1 UBE2V1 MRPS23 LYL1 CMTM5 RIOX1 ZNF513 GOLM2 PTGES CASP3
VDR MED23 HPSE RTL10 PDF B4GALT5 ZNF319 MYRFL LRFN4 SLC25A32 SIRPG FABP5 ATG2A TRIM33 WDR20 IGHD3-9 FKBP3 PROSER1 CHD8 COX19 HPF1 HLCS EFHC1 TTC32 XRCC4
IQANK1 ESPL1 NR2C1 CREBL2 PRSS12 GRAMD2B NUBP1 AVL9 RAD54L2 PDZD2 BIN3 UFL1 CIZ1 TRAV36DV7 TNFRSF25 ARL2 HEBP2 CEMP1 NUDT4B MORN2 P3H1 LRRC10B DEDD2 TBC1D31 MAML2
VRK2 FDX2 RAB29 FAM76A SLC26A11 USF2 AFAP1 CHRD C9orf152 STS LUC7L3 SEC24B BTBD2 WTAP PLOD1 FBXO5 CXCL11 SCAMP5 USP32 SNAP23 RPP21 LDLRAP1 ATP2A1 ZNF793 COPS6
FERMT1 SZT2 ZSCAN26 ATL1 GNAI2 FZD10 REPIN1 NARS1 PLEKHG7 PRPH PICALM COL22A1 WDFY4 MAX TAX1BP1 DGKQ FADS1 FBRS PACS1 TMEM60 COPG1 CKAP5 CCNDBP1 MS4A14 LSM2
KDM5A PXMP2 DDX46 MEIS2 ARL3 NRBF2 KANSL3 RND1 JUP LAMTOR2 C3orf22 HOXB4 RPS6 UBE2S VPS9D1 CDH5 ZMPSTE24 ZKSCAN2 KMT2C PIGBOS1 GLI2 MRPL36 NFIA WDR53 RGS17
TBC1D14 CDC16 ATP5F1C RAB5A GNAT3 OXSM DPF3 DYNLRB2 RUSF1 PRPF38B GNG13 NECAB2 FARS2 SERTAD3 MCRS1 LHPP HAGHL SP7 DSCAML1 ZNF843 ADPRM ATP5PO SPC24 KRT33A PLPPR2
P4HTM RABGAP1 CUL7 ACTR8 RNF39 DTX3 ZYG11A CLCN2 BSCL2 STARD4 QSOX1 PATJ ATP10B UBE2I HSPE1-MOB4 FEZ1 SPEG CCNC TBC1D10B LRRC38 HS6ST2 SUV39H2 DTX2 GRIPAP1 GYS2
BTBD10 MYH9 MARVELD3 FXYD5 GPR156 CYP2B6 MST1R VHL TET3 NME2 NDUFS3 CFAP99 CYP4F3 CYFIP1 ENTREP1 GRK4 RABGEF1 RTTN NOL8 GPR17 FLNB IRF1 B2M C9orf72 SHKBP1
GSTZ1 COG2 ERF SULT2B1 KEL SLIRP GLI3 UBE2E1 MTRNR2L1 ARHGEF26 TBL1XR1 CAMLG VPS37B CPPED1 ZSCAN21 ECHDC1 CFAP45 E2F7 SMARCD1 CCDC126 BHLHE41 LPAR5 AP4E1 GAD1 MITF
DRAP1 IDS HMGN3 FBXW8 FUCA1 UBAC2 RBBP6 USP48 MYZAP NOTUM ARPIN-AP3S2 H1-4 PRKCH WSB2 PCSK6 CEP170B TUBA1A ARFRP1 ZFYVE16 NXT1 DTYMK KCNH2 IVD IGLV11-55 TBC1D9B
FGFRL1 TOM1L2 EXTL1 CDK10 HMOX1 TXNDC9 ANO9 CLK3 SFXN4 PIK3R1 PIDD1 EGR3 KLHL28 BICD1 PRORP ANAPC16 SAMD7 FBXO45 CTSH ALMS1 EXOC4 TADA1 ERC2 MRPL37 RNASEK-C17orf49
EPHX2 RRM2B POT1 PNPLA5 GSE1 LEMD1 ABCB9 ATF1 GALK2 GCNT2 SECTM1 PIK3C2B DLEU1 SF3A1 GAS7 MFAP1 UBAP2L PSMC4 IDH3B PKN1 CLU NVL SPOUT1 ARPC5 SPOCK2
TSEN15 PCLO TMEM121 ZNF627 GDF5 SIGLEC10 TUBA8 RFC1 ZDHHC16 ETFBKMT DDX41 LRRC71 DPH6 LLGL2 DNAAF4 OBSCN ZNF778 MAP2 NTRK1 CZIB ARHGAP21 SFXN5 CACNA1D TEX35 AZIN2
DECR1 C15orf61 SLAMF9 SYNPO2 NAA80 PKIG TATDN1 IGHV4-4 FIG4 ANKRD40CL S1PR2 ACAD9 PLBD1 ELAC2 TUBA1B DTNBP1 HOOK2 ZMYND19 SHMT2 SDC1 MBLAC1 PCDHGC4 SIKE1 PRKRA ESCO2
GRAMD4 TMOD1 LMBR1L SFTPB CFAP298-TCP10L ATP5F1B RFPL2 TOE1 PPIP5K2 TRPM2 DCTN5 RPL7L1 TIPRL MRPS18C TRAPPC3 PUM3 TRAPPC2 RPL39L SMIM13 PTPRG DCLRE1A WIPI2 ANAPC13 SLC60A1 UBXN4
ADCY7 ARHGAP10 ELAVL2 CACFD1 SHROOM1 FOSL2 RIMS1 PRTG GADD45B CSRP3 MMRN1 MAST4 TRIM5 BCAR3 FAM194C DAXX KNDC1 IGFN1 HRH2 ZSCAN30 ARAP2 PALM POLN FUS SLC9A5
ZNF556 ZNF846 SLC46A3 MDS2 KIAA0040 COL5A1 BAIAP3 CLOCK ATP2B2 INTS13 CAPN12 INTS14 C2orf15 PDIA6 INIP SLC12A5 CR2 NFKBIE HTR1A ZSCAN31 ADISSP SEMA7A GJA9 ZNF106 DPEP2
CEP97 LAMA4 PRDM6 PON1 STX1A HYCC2 U2AF2 SPIB LAMB3 EOGT SPRYD4 DDX24 MTMR9 BBOF1 LHFPL5 PRR11 PHACTR1 CPOX AADACL3 SEC62 BSX PHF11 TDP2 UQCRB CARMIL1
NAPB STX16 ANXA4 PPID THBS1 HPS5 NAGS ADAP2 SAMHD1 RAI14 AAMP MTRES1 STMN1 N4BP2L1 STIL POU2AF1 HSPA9 NUDCD1 GFI1B PNRC1 FITM2 CCRL2 HID1 AXIN2 PRIMPOL
FER NSRP1 WWOX CCDC169 TRAPPC9 MYLK4 MTMR4 SLC25A20 BEGAIN RPH3AL RAG1 IL4R PLRG1 SIPA1L3 MYO7A PPP1R13L ARMC9 RPRD1A PLK3 TRIM22 ZNF775 DLAT PRMT9 SKA3 APBB2
EEF1E1 BBS9 LARS2 PTRH2 APPL1 MICAL2 TBXT PA2G4 COMTD1 XRN1 SLAMF8 EML3 MTRFR STAP1 CARM1 DEF6 PPT2 PPP2R2B PAXBP1 PXDC1 PHLPP1 EEF2 RBM48 SERPINH1 IL1R1
SCIMP CCL24 RFX5 EIF4E2 RASSF2 KIRREL2 CSMD3 TRIM75 PDZRN3 NDUFA12 STAR SELENON MYO9A ATP5MG MTFP1 DNASE1L2 GBGT1 FYCO1 ATPAF1 UPP1 RELA PRLHR OR52K1 ADAP1 B4GALT2
NUDT8 FAM110A CHCHD3 HS3ST3B1 FBXL20 PRKCI PAX9 RCC1 PIGP FOXO6 AGO3 OPLAH RUNDC1 IGHV1-3 NFE2L3 HARS1 ZNF219 RABAC1 HTRA2 GOSR2 NOMO3 DPF1 BPIFA2 SPMAP2 MYT1L
EPM2A PLEKHH1 HNRNPAB PDHX SPIRE2 PARD3 CAMSAP2 DUOX2 MTRNR2L4 UBR4 ZIC4 TGM3 HERPUD1 MEST DHRS1 SP8 PIP4P2 EDC4 LGALSL GALC CCL20 FRMD1 TMEM208 FOXJ3 MTCH2
TPD52 AKR1A1 GPR176 NTHL1 INSL6 PEX1 PLD6 ZP3 SPTBN1 FSCN1 USP4 SEPHS1 UST PARP6 PRPF40B SYNCRIP CLCN7 CHEK1 SLC35H1 CDK5RAP2 TRIP12 SLC39A10 RTEL1-TNFRSF6B TMX1 LCE2C
ITGA3 METAP1D PLEC IRF7 ATG9B ZKSCAN1 NKIRAS1 CLMB NOTCH3 VWF PEAK1 TGIF1 CHN2 TUBB S100A4 RAP2C B3GAT1 ADGRV1 LYLDT1 TRAPPC2B XPNPEP1 CBLIF GSDMB ARIH1 ABHD14A
TMEM182 SH3TC1 CD5 POLH STAMBPL1 MMACHC ZNF426 SCUBE2 RPL26 NUP50 TBC1D29P STX17 SH3BP1 SFSWAP IGKV4-1 SOSTDC1 EHHADH RUBCNL MYOM1 KRT86 ANKRD10 ZFYVE26 SF3B6 SASS6 KIN
MCRIP1 YME1L1 CFAP157 OGDH ZNF516 VSTM5 DYNLT1 PRRC2C PLSCR3 MEIS1 CCDC78 RRAGC KEAP1 POLR3E C19orf53 CCDC159 ANKS1A MMRN2 MAP3K7 TTLL6 BCL10 LRP2 ARTN LSM3 AP1S3
KDM8 RBMS2 ATF7-NPFF EPHB4 CCNI2 ACY1 PHYHIP TGFA KCTD7 TNFRSF11A LSP1 ZNF611 DDX54 MCM8 FMOD LCTL NRXN1 CD79A PRSS16 MYEOV WDR54 SLC26A6 CELA3B TAGAP RUNX3
UROC1 TRIAP1 DXO TTC21B SLC45A3 RPL17-C18orf32 DUSP23 NLRP2 SNF8 SH2D5 PFKM DLG4 ZNF566 CYSTM1 TRIM13 INHA ABCA5 ZNF805 LEMD3 MVP RANGRF PIGW EPAS1 KCNK7 RANBP3
SERPINI1 IRAK4 ACBD6 MYH10 DYNC1H1 ARVCF PCDHGC3 ATP5MF MROH7 ATP6V0D1 MED10 COMMD3-BMI1 RHOF CDK12 DLG2 PHC2 TOMM22 ZNF850 MAGIX ZMYM6 ARIH2 CSTL1 MILR1 ZBTB42 PPP1CA
HYPK RFX8 OGFOD3 HCFC1R1 VPS13D FAM187A SMCHD1 XIRP2 MRPS15 PPIF TMEM53 DCAF4 VPS72 CLCN5 INPPL1 DHX35 ERI3 XIRP1 EPS15L1 CTNND2 SNU13 MC3R CERK C5AR2 GPR137B
ANKDD1A RASGRP2 GRM2 MMP26 MIPEP CHSY1 LTA ANKRD55 PRSS53 FUT2 VXN AKAP19 MYO18A BRD3 GATA2 INTS7 TCF3 TRIM3 MADD TNNI2 QPCTL HEPACAM2 WWC2 LRPAP1 SFRP5
PRKAR1A OSTM1 CFAP20DC MPPED2 TLL2 ADCY9 ZKSCAN4 C1RL PHF2 DNAJC17 EGF TBXAS1 LITAF BIRC5 NADK2 FAM81A TANK SMAD2 RPAP1 BANP CDYL IGKV2D-30 ATP9B TIMM9 MYH15
ZNHIT3 APBA3 LGI1 RPA2 RNF25 RBM43 ANPEP BIVM TDRD7 F10 CACNB3 DET1 SFT2D3 MUC1 ERAS SLC38A1 METTL25B PDSS1 NPNT NYNRIN FIBP POLA2 CCDC83 SH3BP4 AKAP5
FFAR3 GNL2 OR9Q1 COMMD4 GTF2H1 ZNF317 PSEN2 TOR4A SEPTIN3 PKNOX2 FOXN4 SCNN1A KLKB1 LNPEP TNNT2 PDLIM7 DPP4 TRIM32 TTLL1 CPM SLC16A3 GJB6 METTL22 FANCE COQ10A
LSG1 CLMN ZNF343 ANXA1 GRK5 P2RX7 NCKIPSD CUTA CLDN23 HABP2 CNTRL PDPR CCHCR1 SUSD3 DAND5 SEL1L3 PES1 NME6 COPZ2 UBE2N CDK18 SYT1 TADA2B INPP5J RFX4
POLR1H RBPJL C17orf75 P2RY8 WDR18 MBNL3 AFF3 CCDC112 SMTN RHBDD3 IFIT3 ELMO3 INO80C KCNK17 FKBP2 APP MRPL30 SMC2 SH3BP2 CTR9 SPAG4 FAM178B FCHO1 ATOH7 RNMT
TIGD5 MAP3K1 PAK4 GABRP DVL2 CCNG2 CEACAM16 SHLD1 CDT1 STT3A ATP2B3 ACP2 RGS12 SLC45A4 ZNF782 C1QBP MYH14 DOC2B CHD6 RASGEF1B ABCC10 CRACR2B LRIG1 ZSCAN23 DVL1
PRPF6 DGCR8 VIPR2 PALM3 MYH11 BRD3OS MRPL40 OR13A1 ZMYM4 RPL32 TFAM MREG MYBPH LRRC8D MPP3 RUBCN TARS3 EXPH5 MGAT1 MAGT1 RUFY1 INO80E PGBD3 RBM10 ACSM1
IL4I1 JMY TRPM5 CLDN12 HEY2 MAGI1 LRP1 TTC24 NPY2R TUSC2 DNPEP TIMELESS ZNF785 TSPAN31 TPM1 PDGFA TNFRSF19 GUCD1 HECTD4 KPNB1 TMPRSS4 TCF4 PNKP XRCC2 GAK
C8G DNAJC6 PLAGL2 PSMD8 TMPRSS2 WDR12 MOG IGKV1D-43 NXF5 TICRR MED20 PFKFB3 COX20 RNF149 RTN4R TMEM165 KHDRBS1 ZNF212 GRINA RRP9 PRAME ARL14EP PITPNM1 PRKDC RPS23
CALML5 RAB14 MIF PLAC8 HNF1B DOP1B CRIPTO STAU2 FOSB SPSB2 SLC38A5 AP2B1 ZNF230 ROBO4 NAGLU ENOSF1 LARP4B TSNAXIP1 PIK3C2A CATIP ZNF800 DNLZ GFM1 TIMMDC1 FGF7
ANO10 HRC SMG9 POLR2C TFDP2 ALDH1B1 NUS1 EHMT1 ARHGEF2 PPP2R1A ZBTB49 SERHL2 ID3 FXYD1 NBPF15 ARFIP2 DDX60L SRP54 FRMD4A CUX1 PDP2 RMC1 ANKIB1 ABHD12 GSG1L
NR2C2 ZBTB3 CSF2RA C2orf76 ZNF608 THPO ARF3 ARHGAP23 TNC BCL11A SKIL SUB1 ZNF341 NCOA7 ZNF574 PSMD4 COG4 SEC24D KCNJ10 LIPT1 CDCA3 LRRC41 USP3 RNGTT KLF13
VSTM2L KIAA0930 ZFYVE28 CLUH EMC1 GGCT NADK G3BP2 ETS2 UQCC6 ZNF253 DNHD1 ATRNL1 ZBED5 ZCWPW1 PPP2CB PALM2AKAP2 KRABD2 ZSCAN5A ATOX1 HVCN1 TJAP1 RNF123 ATP6V0E2 PAAT
TMEM38B TEPSIN CAPN6 RASSF5 CRYGS YTHDF3 USP2 FXYD7 C4BPB KLK14 DNAJB9 PSMB7 USP21 ZBTB47 TASP1 P2RY6 GNG8 COL16A1 CNTD1 ADI1 RAB4A FNTA NEDD9 STUM DIP2C
FGL2 ODC1 TMEM205 ORAI2 BRIP1 RUSC1 ESCO1 PWWP2A UTP3 MIGA2 MBD4 ZNF66 OTUD5 CYB5D2 KAT2B SCLY ADGRA2 PLCG2 EXOC3L4 BCCIP ZNF491 SIRT6 MXI1 NEK7 KIF3B
INPP5K PDZD9 MARS1 PCOLCE VPS50 GEM UIMC1 PADI6 IGSF8 ANKS6 AMFR MIGA1 PPP1CB PCP2 ERCC1 ELP1 PIWIL3 EPHB1 PLAAT4 GPLD1 TRADD SYNGR4 LEMD2 TUBA1C ZNF740
CADM1 RALGAPA1 ITGAX GTF3C5 TTC22 BTAF1 KRT4 FOXG1 KCTD10 MFGE8 CD247 ACTR3 PSMD13 SNX25 TTC8 EMILIN1 LEFTY1 MRPS25 CACHD1 P4HA2 INSIG1 STKLD1 CYBC1 ZNF207 GNB5
FSAF1 AZU1 RAB3IP FYB1 GPATCH11 ZBED4 PHOSPHO1 CPEB1 UGT3A1 PIGL BLM SPRY2 BTC FAM217B MEX3C CTPS1 SIAH1 MCAM VCF1 WARS2 SSBP4 B3GLCT ZCWPW2 RECQL5 BRD2
LAIR1 KRT14 SOX14 CACNG8 TREML2 TTLL7 IGF2R PPP1R11 CCDC124 DNAJC7 TAF5 MBD2 DBR1 MATCAP2 OTUD1 PRSS21 IER5 NSL1 SYTL3 VPS45 EEF1AKMT2 ANKRD36B PDCD6IP EPB41L4B KRT75
WDR75 ZBTB7A ZSCAN9 TRBV27 ZNF654 RAPGEF1 TXNDC17 KIFC2 CCL16 ZCCHC2 PRR27 NDRG3 GINS4 SESN3 PRMT1 PLPP6 MBD5 ZNF708 PSMD14 LRRC1 C5AR1 CD300LB IGLV1-36 BMF DLGAP4
KIFBP DISP2 TMEM126B RASIP1 ZCCHC8 KCTD11 PKP3 WNT10A VPS35L HCST STXBP5L CRLF3 MPZL2 BCL3 WDR73 EDF1 POFUT1 IMPA2 PIP5K1A CLIC2 SCN9A CCDC88C TCAIM EXD2 KCNAB3
ADGRG7 TNS2 THEM4 SSNA1 TRNP1 CST7 RSKR SKIC3 PLK2 SMIM14 POLR2L OTOF EME2 PIP5K1C IGLJ5 NDUFAF3 CUTC SLC39A9 ALYREF EPN1 FBXL12 NPL CACUL1 IL9R RMND5A
HMGA1 GM2A MIXL1 KIZ ITPRID1 TMEM213 ANKUB1 RIPOR2 RTEL1 TSNARE1 BBS12 SRSF3 DKK4 COL18A1 EIF1AD PARL KCNV1 BOP1 ALDOA ZP1 PCSK5 TUBB4B SP110 BFAR RPH3A
CD6 IER3 EFNA3 GLRX3 EEF1D GALNT11 MYLK TIFA CCL4 SART1 SEMA3G TNFRSF17 CTC1 PCNA ABCA1 TFPT MARCHF5 PTP4A3 TRGV1 INSYN2B HNRNPK ELAVL1 PIGZ SPMIP4 PLCH1
IPPK IGKV2-30 CLASRP TINAGL1 NOC4L TRIM14 GSS ZDHHC12 PLCB2 PLTP ZNF23 TMEM242 SMYD3 METTL21A MLXIP SNRNP48 CNOT1 DDX1 MAN1A1 ERMP1 IL24 PPP1R16B FOS RBMS3 TBCE
USP15 SUN1 PARVG PARP11 TBC1D22A ABRAXAS2 ATXN7L2 RAB11FIP1 SPACA3 RTCB NFE2 PSMA1 MISO1 FCRL2 PIP4P1 IGLV7-46 TOR1B TUBB4A RBBP8NL MRTFB BCL9 RILPL2 RNF19B OTX2 MIA3
ARPC3 ATPAF2 DGKI ANAPC10 SLC23A1 WDTC1 TRAK2 RGS11 PDE2A RUFY3 LRIG3 DNAI4 STMN3 PHLDA3 TUBD1 INCENP TUBG2 CYP1B1 CPSF7 SPRR1B NUDT22 BPI ESPN AANAT PSME2
HNRNPD SPRTN HS1BP3 PRDX5 SRRD UPK1A TLCD4-RWDD3 LRRN1 UGCG SNX6 SLC9D1 RPN1 NANS LSR SH3BGRL2 HEG1 GLRB XKRX RFC5 GRIK4 TTC33 MIS18BP1 CKLF-CMTM1 RPRD2 UBIAD1
FAM151B PPP3CA KCNIP1 VWA1 RBM28 WNT4 RNF43 CD81 SPPL3 NFYC CHDH FRMD6 S100A10 LTAP1 IDH1 ADGRL1 BTN2A2 SDAD1 BCORL1 BUD13 RAB39A BBX CARNMT1 CCNY TSR1
CGAS IGHV4-30-2 PHF21A ARHGEF12 TUBB2B RYR1 CAP1 NDUFA3 CHRNB3 ANAPC1 CPNE5 PLAUR BANF1 CFAP52 NAGK DENND2D OLFML2B DCLK1 RAB2B PEX26 DIS3 ESPNL C11orf24 LDHAL6A ZNF44
GSAP PSMB4 CD4 TRAF3IP3 KRR1 PSMC2 KLHL3 MECR PLEKHG4 RAB11FIP4 DDX11 CDK9 GPT RNF11 SALL4 MPHOSPH9 PRDM4 FBXO36 SLCO1A2 DPP7 NAXD AHCY TMSB10 AP5Z1 SUPV3L1
DHRS3 QARS1 CDC123 CPT1A CHADL PHF1 ARHGAP11A HNRNPA1 VASN PRKCD RPA3 ZBTB20 PKD2 GCFC2 DNAH9 MRM3 SMTNL1 UPF2 CXCR2 PHIP YIPF2 RSRP1 TOM1 RPS10-NUDT3 CCDC121
HPS4 EPPK1 UTP15 TBL1X ISYNA1 CCDC14 ARF1 RGS16 QTRT2 ESRRB ACIN1 SEMA3A AHSA2P THBS3 MON2 DLL4 NCF4 DPCD NUDT4 TRIM46 DRC12 TRIM27 NUDT18 PLIN1 VAV1
GNL3 C15orf40 DNAJC24 RUNX1 NEMF THEM6 GALNT14 CLDN16 HSF4 ANKRD40 TLN2 RGL4 TMED1 NPIPB11 FBXL14 LDLRAD3 SLC25A38 TBC1D16 ATF6 POFUT2 ABAT PPME1 USP18 MSGN1 INS
CAST TUBGCP6 KLHL29 ITGB4 RPL27A FRY RPS26 EIF3H EPHA1 TUT7 RETREG2 TBATA CSDC2 SLC7A11 PRR36 CHCHD2 TMIGD2 XRN2 MFN1 ANXA11 BTLA DNAJB8 FGD2 NPTN PCCB
PITHD1 LRRC8B YPEL2 BTRC AP3B2 GPN1 TACC3 CHI3L2 MAMDC4 COMMD9 SVEP1 ENTPD5 TRAK1 TRGV5 RPS27L ABCC12 GNPAT TSPAN13 ANKFY1 KDM6B STRADA ROM1 CYP3A7 GPER1 ATP12A
LYRM1 KPTN LRRC8C GRIK5 TMEM25 UBXN6 SBNO2 TIPIN NUPR1 GTF3C3 ZNF626 RIN3 GPR15 EPS15 ATE1 EFCAB11 JAKMIP2 MAST2 NDUFB9 IQCN COX7A2 TFCP2L1 CYP46A1 TMEM128 NKX6-3
RIN2 NME7 DTX1 BATF CYB5D1 FCRL6 SQOR EEA1 ABCC1 OTUD3 MBP TPD52L2 ASAH1 C21orf91 MFSD6L VPS29 ARRDC3 SLF2 PLET1 MYCBP2 HORMAD1 FOXRED2 CPSF3 HDAC4 PSD4
IFITM1 BNIP1 CHST6 YTHDF2 ZNHIT1 ZNF20 GGT6 CENPQ NOP53 FANCC OSBPL3 CPA6 PAN3 TMCC1 TMEM97 CEP15 ACSL1 MIX23 DIAPH3 CBX5 MARVELD1 H2BC4 EHD4 CCDC77 ARID4A
DHX38 AASDHPPT SRRM3 NPEPPS KIAA0232 VNN1 DHRS7 RBM24 VIT SLC11A2 GLIPR1L2 RAD51 DNTT MSLN UNC5CL RAPGEF5 IL4 KREMEN1 GCH1 C6orf62 TNKS COMMD7 RGS2 PHKA2 TSTD3P
WDR31 SNX11 GPR151 NTNG1 KIF17 RAB31 RAPGEF2 SIRAL2 ERN2 ENTR1 C2orf42 RAET1G NATD1 R3HDM4 FAM53A CNTN2 VRTN MBTD1 GLCE CAMSAP1 DYNLT4 FABP6 ZFP62 RIPK1 LCN15
CGRRF1 MED13 DMXL1 SULF1 HDAC7 GSTA4 WDR74 CCDC32 CRBN KIF26B BAX OXLD1 ENTPD7 SSR1 MSI2 XKR9 RBM47 NDRG2 APOL3 FBXL9P STK36 FEM1B SAMD10 NECTIN2 DACH1
BORCS7-ASMT THOP1 RBM15 SKP1 KIF1C PLCXD2 ANKRD54 RBBP5 PLK1 ABHD8 HLA-DRA UBB RARS1 ATG4B TAMALIN DMRT2 PIR ELMO2 MPZL1 ITM2C TRAV1-1 E2F5 PTGDR2 SDHAF4 CTDSP2
HINT3 SCN5A STXBP1 ARL6IP4 NUFIP2 RASA2 NDUFA2 HOXA6 RPS2 PTPRJ ZNF84 GRAMD1C CLNS1A NRM SLC18B1 HES1 LIN52 PRSS3 CPLANE2 HIGD2B SAPCD2 NYAP1 NSFL1C TWF2 SAMD4A
FCGRT ASB8 PPP1R14A ZBTB26 EED IQCJ-SCHIP1 KRI1 NR1D1 TAGLN C9orf43 FKBP8 CERS1 GALNT9 ZNF674 STK25 GNL1 HERPUD2 GCSAML GPI FAM89B FAM229B SEZ6L2 DRP2 STXBP4 LPCAT4
CHRNA4 OSER1 IKBKB KAT14 PADI2 COX18 PDCD10 CRLS1 HINT2 AGPAT1 JMJD1C CNRIP1 SIDT1 NAT10 CCNL2 UHRF1 H6PD FRMD3 DBH FKBP4 KCNN3 SNX30 BORCS7 EIF2B4 ACTG2
ZFHX3 PAXIP1 CCDC154 NAB1 LY6G5C ACSBG1 ZRSR2P1 CNOT3 TSLIG3B AUTS2 NEU1 GOT1 GABRA5 RBKS FAM222B INPP1 PGBD2 ZNF143 ZNF48 CHST11 RNF125 SLC25A23 ANP32B CAPNS1 TXNRD1
TOP1 ZBTB33 MYO5B GDPD5 NDUFV1 MORC4 SENP2 ATF3 ZFP1 DDX47 SLC36A1 MCMBP CHAMP1 ASNS KCNB1 GDF11 PDE4D ELF4 TMED4 MIIP SLC24A1 AAGAB TSGA10IP DNAAF19 MLPH
FBXO28 TOR3A EIF3J TSC22D4 VCP RPL6 SWI5 GXYLT2 TMEM62 FUZ DYNLRB1 SLC9A1 ZNF563 CS EXOC2 CENPB JADE1 ABCD2 CAMK2A FOXP2 ZCCHC14 RPL23A DHX32 CLCA1 TRIQK
ZSWIM4 KRTAP4-3 PLXDC1 VWA5B1 PRAMEF18 KCNT1 BRCA2 ATXN2 ACOT9 TMEM179B INPP5E EIF2AK1 ATP1B3 PPHLN1 DDB1 CPNE6 ARAF KLK15 MAPK6 PPM1N ASB6 HNRNPC TAGLN3 TTBK2 KCTD9
PLEKHA3 ALDH3B1 KIAA1958 MOAP1 NME1 PIERCE2 MTHFD2L TMEM87B GRID2IP PCYOX1L NSMF CIAO1 MZT2B OSBPL2 OSBPL5 CNN3 GPA33 ANKMY1 RWDD1 DDN ROR2 CLSTN1 GIGYF1 TMC5 TP53I13
ATP6V1D LRP6 GSN AXL FHOD1 ADAM15 PLD4 SLC25A35 FH ACRBP NKX2-2 USP42 UPF3B TSLIG3A STX3 ZNF490 INPP4B LTK RABGAP1L E4F1 SLC25A33 RPL27 CFAP210 HSPA8 SLC39A5
PCSK4 BCS1L CDK2 ZFP69B TGFBR2 TRIM69 GPR20 SEPTIN6 ADAMTS6 MTMR1 APPL2 DAPL1 CBLC ZBTB39 BMP2K RAB19 FAM170B OAS1 ZNF791 GATC ATF7IP OXTR TAF9 BSPRY METTL18
DUSP4 ARRDC1 TRAV3 PEX5L GCHFR ZNF599 FAU AMT PEA15 SMAD1 NCKAP1L KLRC4-KLRK1 KLK12 C19orf12 ARHGAP11B NRROS IFI35 ANXA9 CCR1 FPR1 ORC1 SOD1 CKLF CNKSR3 MINDY2
TTC23L ADGRG5 SNRNP70 MCM5 DBF4B DKK1 DNER LAMC2 CERKL TRAF2 NAA35 FBXO11 TSSC4 CASS4 H2AC11 ABI1 HACE1 OR6B2 UBE2F-SCLY IFT56 RPUSD4 NICN1 IPO7 SSR3 CMTM2
BECN1 TSPEAR ZNF195 ARMC6 PRR7 TMEM14B EBAG9 PODXL NDUFB6 RPL8 KLHL6 ANGPT1 CLDN9 DDX42 RAN CLK2 CLP1 MECP2 TUBE1 PRLR TNRC18 FAM133B NELFCD PSMD11 NEURL4
HIGD1A MYO3B BMAL1 LIMCH1 PIGT ZDHHC7 NFAT5 ACVR1C FAT1 NOD2 NCAM1 PNPLA6 PSTPIP1 MIOS GPR65 TRPC4AP PIGK TSPAN18 PPIL2 COPS7B ARHGDIA RIMOC1 FAM193B FCHO2 DGLUCY
HIPK1 CD300LD WDR47 SMARCA4 VWA2 SEMA4G SLC22A4 SCRIB MOSPD1 DHODH CARHSP1 CPVL POR PAX6 PARPBP COG7 IL6R WDR19 SEMA6B TMEM234 SHOC2 UPF3A NECTIN1 JARID2 MESD
ZNF397 SNRPD3 ATP5IF1 PPP2R5D LILRA6 ABCB1 NECTIN3 MGAT5 AATF PTMS ELFN2 DDR1 SCO2 DDX55 S100A3 FCAMR ETF1 PHLDB2 PSMD5 NPAT CRYBB1 ELP5 AP3S2 RPS6KA5 NSUN7
DCBLD2 H1-8 GPAM DTX4 MAML1 TBL2 PLIN4 EFCAB6 PGGT1B PARP10 MRPL57 SSTR5 BTN2A1 HES2 LAD1 PPP1R2 RPS6KA1 SVOPL C12orf42 MTUS1 GIN1 LRRC2 PLVAP WIPI1 TNF
SP2 ALDH5A1 UAP1L1 SPNS1 PLAT SMC1A LILRA4 ITPRIPL1 CLIC4 SLC25A3 NEIL2 N4BP2L2 SNUPN SCNN1D TMEM51 NDUFS7 ZNF226 GOLGA5 HARS2 TPO PKP2 SLC25A29 GUSB KRT81 OCIAD2
CHFR RNF187 UFM1 RHCE FBXL13 GTSF1 NCLN SCYL3 COQ7 AVPI1 FZD1 DMWD SPN WDR41 KCNH3 PDIA2 ZNF70 CENPK NUDT17 CIMAP1B SYAP1 CCDC191 KHDC4 SLC38A7 NSUN3
LTB4R CCP110 PREPL MSRB1 GPHA2 CEBPG ST7 AMD1 GLT8D1 GGA2 FLCN H2BC17 CCDC142 POC5 MS4A7 PRICKLE1 GRB7 KLHL14 RAC2 PHYHD1 DEXI ANTXR2 IQGAP1 GSDMA DNAJC25
SLC41A2 GAB3 TSC22D1 PPP6R2 ADCK5 RND3 IL15RA PLA2G2D C17orf100 DCUN1D4 ACOX3 MYL6 RPL36A CLIP2 FCRLA GGACT IFT27 TAAR5 GGT1 SDHAF1 CYBA MTA2 RPLP1 MSL3 RPL30
DCAF16 ALG1L2 HDAC5 RTN4RL2 SF3B5 SPAG1 PHYKPL MGME1 FAM131C TMEM223 DBI PIK3AP1 AOX1 ATG4C C12orf57 POMT1 SYNE2 DCLRE1C PDS5A TEFM RBM6 LILRB3 FGF9 TIGD6 PAEP
ADAMTS10 NEDD4L HHIP VPS53 OPA1 ANG BMPR1B STRC PIGO MTG1 PRPF18 KIF6 MICOS13 REEP4 CAVIN3 CASP14 APOBR SMIM20 LRRC28 DMKN CD19 CHEK2 PKNOX1 YWHAG ALG10
DNM2 DIP2A ZMYM3 SBF1 COPS5 ZFTA ATAD2 TOMM40L ERCC2 CBLN2 OVCA2 PBX2 STPG3 GLMN MTSS2 FLI1 FKBPL FBXO27 TMCO6 IRS2 RAB3GAP2 GPR35 SMC4 SSH3 NODAL
RHBDF1 YBEY SLC61A1 MTMR3 IL12RB2 DYNC2I1 STK11IP RCBTB1 UBE2D4 MED8 NRSN2 IL17RA DENND6B MFNG F11 PIGF FFAR2 GDPD4 ARHGEF10 NIPAL1 GLS2 STK33 DHFR LINGO1 DNAAF5
COL4A2 IFI44 SLC8A3 NEURL2 RBM14 CD59 MTIF3 DNAJB6 PDCD2 SUCO DNAJC5 CTSO ABHD16B NTMT1 BHLHA9 PGAP3 PSMB3 SNRPE ARMC8 FGFR4 HIF1AN CNKSR2 CALR TUBGCP2 MFN2
GALNT7 MUC6 SLC9A7 ZSCAN12 ACSF2 ZDHHC8 MAPKAPK3 CLASP1 PPP1R16A PSME1 LRTOMT MRTO4 MLLT10 PLA2G2E KIAA1549L CDK14 IFITM3 SNX19 JAKMIP1 DUOX1 TBC1D28 ALG9 ATG4A CA11 TMBIM6
NUF2 IGHV3-72 FAM117A LRRC25 LYPD6B RASGRP1 LY9 N4BP1 PLCXD1 SERF2 HEATR3 MSX2 RBM7 ZFHX2 HOXA1 MOB1B POLDIP2 LRPPRC TCF7L2 PPP4R4 SAMTOR CTIF ELP6 TTPAL MOBP
TZMP1 CRIM1 G3BP1 ELF1 DCBLD1 CALY SLC39A14 TNFSF14 TBC1D4 DTWD2 B3GNT9 DNAI1 CEP170 SNRPN GNLY PEX10 TMEM71 ALDOC SEC16A MRPL3 DDX49 ST6GAL1 DUS2 EP400 PILRA
TAPBPL IDE RHOBTB1 IGFL4 BAHCC1 TRIM2 UBE2G1 SUSD1 TCEANC RALBP1 SNRPC MBD1 CRYBG2 PUS7L ADGRF3 OTULINL NCKAP5L UBE2D2 TARS2 COA6 TMEM68 CAPRIN2 LRWD1 NOSIP CEP295
PIK3R5 ZBTB25 NHSL1 TAS2R5 XCR1 PPP1R7 DDX59 ZNF672 C1orf50 ABHD18 BMP8A TRRAP IQCE FSCN2 TM2D3 NFATC4 TBC1D9 HNRNPUL1 RAD17 PTK2 TAF8 ODR4 CCNB1 CENPO RPLP0
NTSR1 PUF60 ANXA7 RAB40B COL19A1 SIRT5 WNT9A TTC28 GAS2L1 ACOD1 HNRNPL NLRC5 HYOU1 PTCD2 EME1 AURKC USP41P IGFLR1 DUSP19 RPS5 MLST8 SPATA2L PRSS35 MUC5B AKAP3
CASP6 ZNF224 RGS9 ABR ARHGAP27 SLC35E2A ATRAID STRN4 CLSPN DRC3 MMS19 EIF2B3 ERLN BCKDHB COL20A1 GET1 PHF8 NEK10 DACH2 PPP2R2A KCNE4 PLXNB2 ABHD5 MTARC2 DDX23
RPS6KB1 ZNF182 CPSF4 EGLN1 TEX44 HARBI1 TAF11 DDIT3 NIBAN3 NOXA1 PTTG1 MYBPHL ARL5C OLA1 GAS6 APBB1IP RUNX2 MC4R KAT2A CBX1 SKP2 NAA60 CCAR2 ARFGEF2 LRRK2
NDUFA7 SMOC1 TEKT3 EHMT2 MICAL1 CDCA2 LAMC1 POGLUT2 BAG3 ZDHHC22 CIMAP3 ELOB MCTP1 ACP5 CPED1 PLEKHO2 GALNT8 GYS1 PFDN5 RALGAPB PHAF1 SIRT2 CES3 ATP1B1 RAD51C
OS9 NFASC PYGO1 TBC1D13 UBE2R2 FAM24B TGM2 TUFM TPST1 LDHB FSTL5 RBPJ PRSS2 TCTN3 GPT2 PHLDB1 BICDL2 UBFD1 NTAN1 IL18BP SEPTIN12 TBC1D8 EPC2 PTPA RRM1
DCP2 NUP42 HIF1A C3 FBN1 SLAIN1 PHPT1 TNNC1 C9orf78 RPL22L1 GAB1 ATP13A2 CNGB1 PNKD TSPAN16 GNA14 LY6H KIFAP3 FAS RLF LOXL3 BAK1 HRCT1 NDUFV3 PPP6R3
CDH15 TANGO6 PARD6B IQUB ANKRD35 NCOA6 COPA NALF1 CDC42EP3 WDR70 ACSL3 MAPRE2 FETUB ZMYND15 ADA2 G2E3 TVP23B IGHV1-2 ZBTB5 PDLIM3 ACO2 NTF3 CFAP69 LGI4 DPT
NUP107 TXNIP MYO5C NDUFB8 ACVR1B PSMG4 CHRNA1 OR2AT4 SLC27A4 EXOSC2 ADCK2 ATAD3C SERTAD4 POU2F2 ADAM28 ACTN1 STAT2 SERINC4 CTDSP1 PSG4 CNOT11 POLE3 SSMEM1 TLR7 MYO19
ELFN1 IMP3 FZD6 APOD MRPL13 MATN1 CSDE1 DCAF17 CIAO2B PLAA PIAS4 SLC5A6 ZNF75A ZNF324B CTRB2 ANKRD39 ARHGAP1 RHOA PLEKHM2 DPRX CAB39 RPL35 BARHL1 CXXC4 CASP8
